Relations of Homo sapiens NRM in curated interaction databases, through Pathway Commons

NRM interacts with AGR3 (IntAct/BioGRID) [PMID 32296183]; ANK1 (IntAct/BioGRID) [PMID 32296183]; AQP2 (IntAct) [PMID 32296183]; AQP6 (IntAct/BioGRID) [PMID 32296183]; ARL13B (IntAct/BioGRID) [PMID 32296183]; ATP2B2 (IntAct/BioGRID) [PMID 28514442, 33961781]; ATP6V0B (IntAct/BioGRID) [PMID 32296183]; BIK (IntAct/BioGRID) [PMID 32296183]; CACNG6 (BioGRID) [PMID 33961781]; CLRN1 (IntAct/BioGRID) [PMID 32296183]; CNR2 (IntAct/BioGRID) [PMID 32296183]; COPE (BioGRID) [PMID 35271311]; CPLX4 (IntAct/BioGRID) [PMID 32296183]; CREB3L1 (IntAct/BioGRID) [PMID 25416956]; CRNN (IntAct/BioGRID) [PMID 28514442, 33961781]; CYB5R3 (IntAct/BioGRID) [PMID 32296183]; CYBC1 (IntAct/BioGRID) [PMID 32296183]; EBP (IntAct) [PMID 32296183]; ERGIC3 (IntAct/BioGRID) [PMID 32296183]; ERP29 (IntAct/BioGRID) [PMID 32296183]; FAM209A (IntAct/BioGRID) [PMID 32296183]; FBXO6 (BioGRID) [PMID 22268729]; FCER1G (BioGRID) [PMID 32296183]; FFAR2 (IntAct/BioGRID) [PMID 32296183]; FRMD3 (IntAct/BioGRID) [PMID 32296183].
NRM interacts with GOLT1A (IntAct/BioGRID) [PMID 32296183]; GORAB (IntAct/BioGRID) [PMID 32296183]; GPR151 (IntAct/BioGRID) [PMID 32296183]; GPR42 (IntAct/BioGRID) [PMID 32296183]; GPX8 (IntAct/BioGRID) [PMID 32296183]; HDAC11 (IntAct/BioGRID) [PMID 32296183]; HHLA2 (IntAct/BioGRID) [PMID 32296183]; HS3ST2 (IntAct/BioGRID) [PMID 28514442]; HSD17B13 (IntAct/BioGRID) [PMID 32296183]; KIR2DL3 (IntAct/BioGRID) [PMID 32296183]; LEPROTL1 (IntAct) [PMID 32296183]; LMBR1L (BioGRID) [PMID 31073040]; MFF (IntAct/BioGRID) [PMID 32296183]; MGST3 (IntAct/BioGRID) [PMID 32296183]; MRM1 (IntAct/BioGRID) [PMID 32296183]; OPN1LW (IntAct/BioGRID) [PMID 32296183]; PARP15 (IntAct/BioGRID) [PMID 32296183]; PCDHGA4 (IntAct) [PMID 32296183]; PEX12 (IntAct/BioGRID) [PMID 32296183]; PRMT6 (BioGRID) [PMID 33961781]; RETREG3 (IntAct/BioGRID) [PMID 32296183]; RHBDD2 (IntAct/BioGRID) [PMID 32296183]; RMDN3 (IntAct/BioGRID) [PMID 32296183]; RNASEH1 (IntAct/BioGRID) [PMID 32296183]; RNF4 (BioGRID) [PMID 29180619].
NRM interacts with RTP4 (IntAct) [PMID 32296183]; SAR1A (IntAct/BioGRID) [PMID 32296183]; SLC10A2 (IntAct/BioGRID) [PMID 32296183]; SLC10A6 (IntAct/BioGRID) [PMID 32296183]; SLC18A1 (IntAct/BioGRID) [PMID 32296183]; SLC30A2 (IntAct/BioGRID) [PMID 32296183]; SLC35C2 (IntAct/BioGRID) [PMID 32296183]; SLC39A2 (IntAct) [PMID 32296183]; SLC6A15 (IntAct) [PMID 32296183]; SPAG4 (IntAct/BioGRID) [PMID 32296183]; SSMEM1 (IntAct/BioGRID) [PMID 32296183]; STX1A (IntAct/BioGRID) [PMID 32296183]; SUN1 (BioGRID) [PMID 33961781]; SUN2 (IntAct/BioGRID) [PMID 25416956]; SYNE1 (BioGRID) [PMID 33961781]; SYNE2 (BioGRID) [PMID 33961781]; TGOLN2 (BioGRID) [PMID 35696571]; TMEM52B (IntAct/BioGRID) [PMID 32296183]; TMUB1 (BioGRID) [PMID 33961781]; TMX2 (IntAct/BioGRID) [PMID 32296183]; TNFSF18 (BioGRID) [PMID 33961781]; TRIM59 (IntAct/BioGRID) [PMID 25416956, 31515488, 32296183]; TSPAN31 (BioGRID) [PMID 33961781]; YWHAG (HPRD) [PMID 15324660]; ZG16B (IntAct/BioGRID) [PMID 28514442, 33961781].
NRM interacts with ZMPSTE24 (BioGRID) [PMID 33961781].